Transcription factor: ZFAT (zinc finger and AT-hook domain containing)
Species: Homo sapiens
Database: ChEA3 tissue library, hematopoietic
Content: genes co-expressed with the factor in samples of this tissue

Co-expressed genes (300):
BICRA RP11-536C10.3 COL9A1 RP3-340B19.5 FAM228B TNFRSF19 RP4-640E24.1 SYTL2 IGHVII-30-43 ZNF471 ABCA9 IRAK2 HYAL4 EFCAB3 CHST12 FBXO15 ZNF519 KRTAP11-1 CCDC90B TMEM266 INTU NME7 FOXP1 CACNG8 CTD-2522B17.8
RPAP2 STOML1 MIPOL1 ADAMTSL3 RP11-606M12.1 KIAA1328 RP11-268G12.2 PNLIPRP1 ARL10 RPL32P26 AMN1 C2orf81 ETFBKMT RP11-570L14.1 MYORG APLP1 TMEM212 KNG1 UNC80 CSPG4P12 NUBPL CH17-78J1.1 ZSWIM1 TNFRSF9 SLC25A53
MRPS5 ASB15 LTO1 ZNF429 SEMA3E ZNF554 SLFN12L ZNF385D TTC1 VGLL3 ERBB2 RDH16 GPR157 OR4A8 SPTLC3 LILRA5 MTND1P35 RP11-417J1.3 ARHGAP42P3 OR51S1 RP11-813B8.1 IL1RAP SERAC1 NEGR1 PECR
KRTAP23-1 RP11-154D9.1 RP1-172I22.1 OR5AC1 LRRC30 AC073333.1 LINC02898 OR1P1 OR4A19P RP11-460B17.1 KIFC3 RP11-521P1.1 C15orf40 CHAF1B CYP3A5 ACE3P SLC35E3 ADAMTS16 RP1-85D24.3 NEK4P3 SLC20A1P2 OR5H3P CTD-2151A2.2 RP3-419C19.3 SYT14
RP11-325O24.2 OR5B12 CDKL5 OR10H4 RP11-228G3.1 RP1-27O5.3 RP11-111M22.2 TRIM4 GALNS DCP1A FGF13 ANP32BP2 KRTAP24-1 RP11-96J15.1 TBX6 OR2E1P DCTN3 ZNF43 FBXO48 COPS7B LY6D RP11-805L22.1 RP11-583F24.5 FABP2 RBMY2EP
NOPCHAP1 CTD-2183H9.7 RP11-420H19.2 FRK AC009237.5 SLC22A25 RP11-310N16.1 RNF138P2 SAG OR51B8P MRPS31P1 TRAPPC2P5 POU5F1P7 RP11-84O12.3 RBMY2NP RP11-73B8.3 RP11-408E5.4 TFPI IGLV3-15 KCNMB1 RP11-509P12.1 PRM1 RP1-85D24.2 INSL6 PRSS3P5
PHKG1P2 OR51H2P RP11-680G24.1 PRMT5P1 TMF1P1 SDHCP1 SPINK14 RP11-19P22.2 RP11-641A6.8 CCDC125 RP11-573C10.1 MTCL1P1 RP11-643N23.1 C4orf36 DMKN AC073072.1 RP5-1065J22.4 RP13-644M16.3 AC134915.1 EXD1 RP5-1099C19.2 OR5AK1P GRIK2 NXN RP5-1055C14.6
FAM151A CTD-2007F2.1 OR8B12 NR1I3 UBL5P2 OR5B1P CYP46A1 OR5AZ1P MYOD1 TPD52L1 CTD-2515C13.1 HSD17B1 ARL2BPP5 PDE7B CCDC30 GADL1 NHSL1 AC011999.1 NKAP TRHDE TRIM73 RP11-440D17.5 UNGP1 APBA1 TCTN1
TRAV24 RP11-541M12.3 SHCBP1L RP11-217O12.1 IL21 MS4A12 NALCN GSDMA ZNF556 RP11-177B4.1 IFT22 TATDN3 RP11-241F15.5 RP5-1115A15.2 ZNF69 DEPDC1B POMT2 RP11-1281K21.9 RP1-85D24.1 RP11-206P5.2 OR13J1 RP11-221H10.1 H3-4 RP11-252A24.2 RP11-463J7.3
FAM9C CLEC7A DISP2 PPIAP17 TRIM60P13 NDUFB8P2 KRTAP12-1 OR10Q1 SHOX ZNF486 ZFR2 AP000438.4 AL023806.1 INMT KRT8P23 CA5A ARHGAP28 SRARP LIMK1 FOXK1 GLRA3 TTC7B STRA8 CSMD2 CTD-2298J14.1
MMP16 RPL29P29 CTD-2518G19.1 OPRD1 SHANK1 SLC14A2 ZDHHC24 CATSPERG SULT1C4 NWD1 RBM22P2 AC092580.2 SLC26A11 LRRC10 ZNF670-ZNF695 ILF2P1 C8orf34 AC008759.1 KCNH6 PRAMEF5 ZC3H11D RP3-449O17.1 AC009310.1 AF121897.4 SSTR2
HSPA8P13 RILPL1 USP44 RP11-432M8.16 OR13C6P SYT5 KRT18P67 RP1L1 AC008072.1 PKD1 NOS1 TMEM53 CYB5R4 SCD5 HNRNPRP2 RP11-12A20.7 SETD5 UVRAG ZNF431 CTD-2049O17.1 ZNF586 ZNF70 GALNTL5 TRABD2A DNAJA1P1
